Therapeutic Target Database, successful target

Drugs by highest clinical status
Approved: Mepolizumab (modulator); Reslizumab (modulator); Benralizumab (modulator)
Phase 3: GSK3511294; Depemokimab
Investigative: SOPHORICOSIDE (inhibitor)

Function: Factor that induces terminal differentiation of late-developing B-cells to immunoglobulin secreting cells.
Class: Cytokine: interleukin
Synonyms: TRF protein; T-cell replacing factor; IL-5; Eosinophil differentiation factor; B-cell differentiation factor I; B cell differentiation factor I
Gene: IL5
Target: Interleukin-5 (IL5)
